Organism: Homo sapiens
Source: miEAA, miRTarBase mature

microRNAs (2):
hsa-miR-146a-5p hsa-miR-196a-5p

microRNA set: LRP2
